Kinase: PAK2 (p21 (RAC1) activated kinase 2)
Organism: Homo sapiens
Source: PTMsigDB
Category: kinase substrate sites from in vitro kinase-to-phosphosite screens

Substrates and sites (130):
- ACACA (acetyl-CoA carboxylase alpha): S1762
- ACIN1 (apoptotic chromatin condensation inducer 1): S655
- ACLY (ATP citrate lyase): S656
- AJUBA (ajuba LIM protein): T265
- AKAP12 (A-kinase anchoring protein 12): S259
- ANXA4 (annexin A4): S125
- ANXA5 (annexin A5): T8
- ARHGEF10 (Rho guanine nucleotide exchange factor 10): S1169
- BCLAF1 (BCL2 associated transcription factor 1): S317; S318
- BRAF (B-Raf proto-oncogene, serine/threonine kinase): S446
- CALD1 (caldesmon 1): S12; S17
- CAPN1 (calpain 1): S474
- CARMIL1 (capping protein regulator and myosin 1 linker 1): S968
- CAST (calpastatin): S449; S494
- CD2AP (CD2 associated protein): S458
- CDC42EP1 (CDC42 effector protein 1): S343
- CDK12 (cyclin dependent kinase 12): S1053
- CHERP (calcium homeostasis endoplasmic reticulum protein): S904
- CHLSN (cholesin): S97
- CHMP7 (charged multivesicular body protein 7): S410; S417
- CNN3 (calponin 3): S213
- CNOT12 (CCR4-NOT transcription complex subunit 12): S422; S983
- COA6 (cytochrome c oxidase assembly factor 6): S39
- COPE (coat protein complex I subunit epsilon): S99
- CSDE1 (cold shock domain containing E1): S584
- CTTN (cortactin): S322
- DCTN2 (dynactin subunit 2): S83
- DUS3L (dihydrouridine synthase 3 like): T240
- EIF3H (eukaryotic translation initiation factor 3 subunit H): S290
- EIF4A1 (eukaryotic translation initiation factor 4A1): S300
- EIF4B (eukaryotic translation initiation factor 4B): S359; T205
- EPRS1 (glutamyl-prolyl-tRNA synthetase 1): T888
- FAM114A2 (family with sequence similarity 114 member A2): S209
- FAM120A (family with sequence similarity 120 member A): S944
- FKBP15 (FKBP prolyl isomerase family member 15): S1152
- FLNA (filamin A): S2144; S2150
- FNBP1 (formin binding protein 1): S431
- G3BP1 (G3BP stress granule assembly factor 1): S67
- GANAB (glucosidase II alpha subunit): S916
- GEMIN5 (gem nuclear organelle associated protein 5): S847
- GSPT1 (G1 to S phase transition 1): S62
- H2BC13 (H2B clustered histone 13): T89; T91
- HDGF (heparin binding growth factor): S83
- HERC2 (HECT and RLD domain containing E3 ubiquitin protein ligase 2): S2928
- HMGB1 (high mobility group box 1): S15
- HNRNPL (heterogeneous nuclear ribonucleoprotein L): S544
- HSPA8 (heat shock protein family A (Hsp70) member 8): S362
- HSPA9 (heat shock protein family A (Hsp70) member 9): S148
- HSPB1 (heat shock protein family B (small) member 1): S15; T91
- IL6ST (interleukin 6 cytokine family signal transducer): S778
- ILF3 (interleukin enhancer binding factor 3): S46
- IRF2BP2 (interferon regulatory factor 2 binding protein 2): S455; S457; S240
- IRGQ (immunity related GTPase Q): S44
- IWS1 (interacts with SUPT6H, CTD assembly factor 1): S554
- JPT1 (Jupiter microtubule associated homolog 1): S3
- JPT2 (Jupiter microtubule associated homolog 2): S45
- KLC2 (kinesin light chain 2): S351
- KPNA2 (karyopherin subunit alpha 2): S55
- KRT18 (keratin 18): S305
- LARP7 (La ribonucleoprotein 7, transcriptional regulator): S258
- LMNA (lamin A/C): S282
- LNPEP (leucyl and cystinyl aminopeptidase): S32
- LRRFIP2 (LRR binding FLII interacting protein 2): S18
- LUZP1 (leucine zipper protein 1): S957
- MAGED2 (MAGE family member D2): S246
- MAP3K7 (mitogen-activated protein kinase kinase kinase 7): S389
- MARK3 (microtubule affinity regulating kinase 3): S42
- MCM2 (minichromosome maintenance complex component 2): S229
- MCM6 (minichromosome maintenance complex component 6): S271
- MKI67 (marker of proliferation Ki-67): S648; S296; S299
- MTUS1 (microtubule associated scaffold protein 1): S1205; S1170
- NHSL3 (NHS like 3): S161; T162
- NMD3 (NMD3 ribosome export adaptor): S462
- NPM1 (nucleophosmin 1): T250
- NSF (N-ethylmaleimide sensitive factor, vesicle fusing ATPase): S207
- NSFL1C (NSFL1 cofactor): T73
- NUCB1 (nucleobindin 1): S369
- NUDCD1 (NudC domain containing 1): S373
- OFD1 (OFD1 centriole and centriolar satellite protein): S859
- PA2G4 (proliferation-associated 2G4): S335
- PAK2 (p21 (RAC1) activated kinase 2): S152; S192; S197; S209; T169
- PARD3 (par-3 family cell polarity regulator): S386
- PDCD5 (programmed cell death 5): S42
- PDIA3 (protein disulfide isomerase family A member 3): S474
- PEBP1 (phosphatidylethanolamine binding protein 1): S54
- PFKP (phosphofructokinase, platelet): S386
- PGAM1 (phosphoglycerate mutase 1): S118
- PGK1 (phosphoglycerate kinase 1): S87
- PHACTR4 (phosphatase and actin regulator 4): S101
- PLA2G4A (phospholipase A2 group IVA): S724
- PLEKHA5 (pleckstrin homology domain containing A5): S363
- PLIN3 (perilipin 3): S163
- PLOD2 (procollagen-lysine,2-oxoglutarate 5-dioxygenase 2): S600
- PLPBP (pyridoxal phosphate binding protein): S244
- PPFIA1 (PPFI scaffold protein A1): S239; T572
- PPP1R12A (protein phosphatase 1 regulatory subunit 12A): S853
- PRDX2 (peroxiredoxin 2): S112
- PRDX5 (peroxiredoxin 5): S130
- PSMC4 (proteasome 26S subunit, ATPase 4): S19; S21
- PUM1 (pumilio RNA binding family member 1): S683
- PYGL (glycogen phosphorylase L): S396
- RALGAPA1 (Ral GTPase activating protein catalytic subunit alpha 1): S843
- RBM3 (RNA binding motif protein 3): S147
- RBM39 (RNA binding motif protein 39): S314
- RPL27 (ribosomal protein L27): S39
- RPL5 (ribosomal protein L5): S230
- RPRD2 (regulation of nuclear pre-mRNA domain containing 2): S1032
- RPS8 (ribosomal protein S8): S159
- RRBP1 (ribosome binding protein 1): S659
- RUVBL2 (RuvB like AAA ATPase 2): S431
- SDF4 (stromal cell derived factor 4): S357
- SEC16A (SEC16 homolog A, endoplasmic reticulum export factor): S153
- SEPHS1 (selenophosphate synthetase 1): S6
- SET (SET nuclear proto-oncogene): S108
- SHTN1 (shootin 1): S467
- SND1 (staphylococcal nuclease and tudor domain containing 1): S150
- SNX3 (sorting nexin 3): S72
- SQSTM1 (sequestosome 1): S24
- SRRM2 (serine/arginine repetitive matrix 2): S1101
- SRSF3 (serine and arginine rich splicing factor 3): S5
- STK10 (serine/threonine kinase 10): S454
- STMN1 (stathmin 1): S16
- SUGP2 (SURP and G-patch domain containing 2): S93
- TIMM8A (translocase of inner mitochondrial membrane 8A): S57
- TKT (transketolase): S439
- TPI1 (triosephosphate isomerase 1): S106
- TXNDC5 (thioredoxin domain containing 5): S318
- UBAP2L (ubiquitin associated protein 2 like): S349; S353
- VAPB (VAMP associated protein B and C): S158
- ZNF326 (zinc finger protein 326): S91
